Set: PMC10363146-41598 2023 38681 MOESM1 ESM.pdf-468-ATF3 ATF3
Species: Homo sapiens
Database: Enrichr library Rummagene transcription factors
Study: PMC10363146
Set type: gene sets mined from supplementary tables of open-access papers
Resource: https://rummagene.com/

Genes (28):
PLTP PSMD12 TMSB10 GPR153 MAPK7 HIVEP1 TMEM158 NCF1B ADNP2 DUS3L CCR7 RETN ZFP57 PLEKHG1 ENTPD7 EDN2 KCTD11 PAX9 CYB5R3 NCF1 SHISA2 CD5 CSPG5 NCF1C DYRK2
SPART WEE1 RASA3
